Relations of Homo sapiens RIMS3 in MSigDB transcription factor motif sets, through Pathway Commons

RIMS3 has its expression controlled by ZNF384.